adenocarcinoma
Homo sapiens, Rat Genome Database disease ontology annotations

A carcinoma that has material basis in abnormally proliferating cells, derives from epithelial cells, which originate in glandular tissue.

Identifier: DOID:299
Synonyms: adenocarcinomas; basal cell adenocarcinoma; basal cell adenocarcinomas; oxyphilic adenocarcinoma; oxyphilic adenocarcinomas
Parent terms: is a carcinoma
Child terms with annotated genes: colorectal adenocarcinoma (3213); large intestine adenocarcinoma (3168); breast lobular carcinoma (15); gastroesophageal adenocarcinoma (2); thyroid gland adenocarcinoma (8561); pancreatic endocrine carcinoma (16); prostate adenocarcinoma (51); endometrial adenocarcinoma (23); acinar cell carcinoma (3); mucinous adenocarcinoma (10); cystadenocarcinoma (11717); papillary adenocarcinoma (8554); cutaneous Paget's disease (1); breast adenocarcinoma (14); signet ring cell adenocarcinoma (4); gallbladder adenocarcinoma (4); choriocarcinoma (7); cervical adenocarcinoma (5); ovary adenocarcinoma (11717); gastric adenocarcinoma (59); lung adenocarcinoma (355); adrenocortical carcinoma (557); scirrhous adenocarcinoma (1); pancreatic adenocarcinoma (995); renal cell carcinoma (6706); clear cell adenocarcinoma (4); adenosquamous carcinoma (4); bile duct adenocarcinoma (2430); small intestine adenocarcinoma (4); esophagus adenocarcinoma (52); tubular adenocarcinoma (3); nasal cavity adenocarcinoma (1); adenocarcinoma in situ (1); hepatocellular carcinoma (5421); eccrine porocarcinoma (2); Carcinoid Tumor (32); Ductal Carcinoma (247)
Further genes annotated only to more specific terms: 14718
Evidence codes: EXP inferred from experiment; IAGP association of genotype and phenotype; IDA direct assay; IEP expression pattern; ISO sequence orthology

Genes annotated directly (129):
- ABL1 (ABL proto-oncogene 1, non-receptor tyrosine kinase): EXP from CTD PMID:21472143
- ACE (angiotensin I converting enzyme): EXP from CTD PMID:21552421
- AKT1 (AKT serine/threonine kinase 1): EXP from CTD PMID:33129824
- AKT2 (AKT serine/threonine kinase 2): EXP from CTD PMID:33129824
- ALOX12B (arachidonate 12-lipoxygenase, 12R type): EXP from CTD PMID:30258081
- ALOX5 (arachidonate 5-lipoxygenase): EXP from CTD PMID:30258081
- ANGPT2 (angiopoietin 2): ISO PMID:10373119
- APC (APC regulator of Wnt signaling pathway): EXP from CTD PMID:15639718; IAGP PMID:11677205
- APOA1 (apolipoprotein A1): EXP from CTD PMID:15378696
- APOE (apolipoprotein E): EXP from CTD PMID:20430468
- ARID1A (AT-rich interaction domain 1A): EXP from CTD PMID:22484628
- AZGP1 (alpha-2-glycoprotein 1, zinc-binding): EXP from CTD PMID:18978557
- BCL2 (BCL2 apoptosis regulator): EXP from CTD PMID:21472143
- BIRC5 (baculoviral IAP repeat containing 5): EXP from CTD PMID:26432044
- CA1 (carbonic anhydrase 1): EXP from CTD PMID:15378696
- CA2 (carbonic anhydrase 2): EXP from CTD PMID:15378696
- CASP8 (caspase 8): EXP from CTD PMID:21472143
- CCN2 (cellular communication network factor 2): EXP from CTD PMID:21552421
- CCND1 (cyclin D1): EXP from CTD PMID:26432044
- CDKN1C (cyclin dependent kinase inhibitor 1C): EXP from CTD PMID:21552421
- CDKN2A (cyclin dependent kinase inhibitor 2A): EXP from CTD PMID:20135361
- CEACAM1 (CEA cell adhesion molecule 1): EXP from CTD PMID:21552421
- CEBPB (CCAAT enhancer binding protein beta): EXP from CTD PMID:34973135
- CKB (creatine kinase B): EXP from CTD PMID:15378696
- CTNNB1 (catenin beta 1): EXP from CTD PMID:10965019
- CXCL8 (C-X-C motif chemokine ligand 8): EXP from CTD PMID:18307536
- CYP19A1 (cytochrome P450 family 19 subfamily A member 1): EXP from CTD PMID:21472143
- CYP26A1 (cytochrome P450 family 26 subfamily A member 1): EXP from CTD PMID:18059332
- CYP2A6 (cytochrome P450 family 2 subfamily A member 6): EXP from CTD PMID:12115524
- CYP2E1 (cytochrome P450 family 2 subfamily E member 1): EXP from CTD PMID:16142352
- CYP7B1 (cytochrome P450 family 7 subfamily B member 1): EXP from CTD PMID:17639508
- DAPK1 (death associated protein kinase 1): EXP from CTD PMID:15172992
- DDR1 (discoidin domain receptor tyrosine kinase 1): EXP from CTD PMID:21552421
- DNMT1 (DNA methyltransferase 1): EXP from CTD PMID:17571247
- EEF2 (eukaryotic translation elongation factor 2): EXP from CTD PMID:21554491
- EFEMP1 (EGF-like fibulin extracellular matrix protein 1): EXP from CTD PMID:17671114
- EGF (epidermal growth factor): EXP from CTD PMID:23064031
- EGFR (epidermal growth factor receptor): EXP from CTD PMID:20934974
- ENO1 (enolase 1): EXP from CTD PMID:15378696
- ERBB2 (erb-b2 receptor tyrosine kinase 2): EXP from CTD PMID:21673877
- ESR1 (estrogen receptor 1): EXP from CTD PMID:15639718
- ESR2 (estrogen receptor 2): EXP from CTD PMID:17639508
- FAT4 (FAT atypical cadherin 4): EXP from CTD PMID:22484628
- FEN1 (flap structure-specific endonuclease 1): susceptibility, ISO PMID:12119409
- FGF9 (fibroblast growth factor 9): EXP from CTD PMID:20464547
- GAGE1 (G antigen 1): EXP from CTD PMID:14991579
- GAST (gastrin): EXP from CTD PMID:3952654
- GHRL (ghrelin and obestatin prepropeptide): EXP from CTD PMID:21472143
- GKN1 (gastrokine 1): EXP from CTD PMID:15378696
- GMPR2 (guanosine monophosphate reductase 2): EXP from CTD PMID:15378696
- GPX3 (glutathione peroxidase 3): EXP from CTD PMID:21552421
- GRB7 (growth factor receptor bound protein 7): EXP from CTD PMID:21552421
- GSTM1 (glutathione S-transferase mu 1): susceptibility, IEP PMID:1988177
- HDAC3 (histone deacetylase 3): EXP from CTD PMID:34973135
- HMOX1 (heme oxygenase 1): susceptibility, IAGP PMID:15688187
- HOXA10 (homeobox A10): EXP from CTD PMID:21670700
- HRH4 (histamine receptor H4): EXP from CTD PMID:22363581
- HSPA8 (heat shock protein family A (Hsp70) member 8): EXP from CTD PMID:15378696
- HSPD1 (heat shock protein family D (Hsp60) member 1): EXP from CTD PMID:15378696
- ID3 (inhibitor of DNA binding 3): EXP from CTD PMID:21552421
- IFNA1 (interferon alpha 1): EXP from CTD PMID:17198089
- IL1B (interleukin 1 beta): EXP from CTD PMID:19028472
- KCNQ1 (potassium voltage-gated channel subfamily Q member 1): EXP from CTD PMID:23975432
- KDR (kinase insert domain receptor): EXP from CTD PMID:21472143
- KMT2A (lysine methyltransferase 2A): EXP from CTD PMID:22484628
- KMT2C (lysine methyltransferase 2C): EXP from CTD PMID:22484628
- KRAS (KRas proto-oncogene, GTPase): EXP from CTD PMID:11745231
- KRT20 (keratin 20): EXP from CTD PMID:15378696
- KRT8 (keratin 8): EXP from CTD PMID:15378696
- LTA4H (leukotriene A4 hydrolase): ISO PMID:12865451
- MET (MET proto-oncogene, receptor tyrosine kinase): EXP from CTD PMID:20934974
- MKI67 (marker of proliferation Ki-67): EXP from CTD PMID:19028472
- MMP14 (matrix metallopeptidase 14): EXP from CTD PMID:21472143
- MPP1 (MAGUK p55 scaffold protein 1): EXP from CTD PMID:21552421
- MSLN (mesothelin): EXP from CTD PMID:11751476
- MTOR (mechanistic target of rapamycin kinase): EXP from CTD PMID:18058806
- MUC2 (mucin 2, oligomeric mucus/gel-forming): EXP from CTD PMID:12468628
- MYC (MYC proto-oncogene, bHLH transcription factor): EXP from CTD PMID:26432044
- NAT1 (N-acetyltransferase 1): susceptibility, IAGP PMID:11266080
- NCOA3 (nuclear receptor coactivator 3): EXP from CTD PMID:20852035
- NFKB1 (nuclear factor kappa B subunit 1): EXP from CTD PMID:19028472
- NOS3 (nitric oxide synthase 3): EXP from CTD PMID:21472143
- NPPA (natriuretic peptide A): EXP from CTD PMID:18225537
- NR1I2 (nuclear receptor subfamily 1 group I member 2): EXP from CTD PMID:21977915
- OGG1 (8-oxoguanine DNA glycosylase): EXP from CTD PMID:19336973
- PAWR (pro-apoptotic WT1 regulator): EXP from CTD PMID:15877079
- PCNA (proliferating cell nuclear antigen): EXP from CTD PMID:19028472
- PGAM1 (phosphoglycerate mutase 1): EXP from CTD PMID:15378696
- PGR (progesterone receptor): EXP from CTD PMID:15639718
- PHB1 (prohibitin 1): EXP from CTD PMID:15378696
- PIK3CA (phosphatidylinositol-4,5-bisphosphate 3-kinase catalytic subunit alpha): EXP from CTD PMID:22484628
- PLAU (plasminogen activator, urokinase): EXP from CTD PMID:10467400
- PLCE1 (phospholipase C epsilon 1): EXP from CTD PMID:20729852
- PPARG (peroxisome proliferator activated receptor gamma): EXP from CTD PMID:11034103
- PRKD1 (protein kinase D1): EXP from CTD PMID:25240283
- PRL (prolactin): EXP from CTD PMID:6280079
- PTEN (phosphatase and tensin homolog): EXP from CTD PMID:17909629
- PTGER1 (prostaglandin E receptor 1): EXP from CTD PMID:11751431
- PTGS2 (prostaglandin-endoperoxide synthase 2): EXP from CTD PMID:10485483; ISO PMID:17675820
- PTPN11 (protein tyrosine phosphatase non-receptor type 11): EXP from CTD PMID:26432044
- PYCARD (PYD and CARD domain containing): EXP from CTD PMID:16778195
- RAMP2 (receptor activity modifying protein 2): EXP from CTD PMID:17671114
- RARB (retinoic acid receptor beta): EXP from CTD PMID:14656941
- RASSF1 (Ras association domain family member 1): EXP from CTD PMID:15639718
- RELA (RELA proto-oncogene, NF-kB subunit): EXP from CTD PMID:34973135
- ROBO1 (roundabout guidance receptor 1): EXP from CTD PMID:17671114
- RUNX3 (RUNX family transcription factor 3): EXP from CTD PMID:21552421
- SELENBP1 (selenium binding protein 1): EXP from CTD PMID:14991897
- SERPINA1 (serpin family A member 1): EXP from CTD PMID:15378696
- SMARCC1 (SWI/SNF related BAF chromatin remodeling complex subunit C1): EXP from CTD PMID:21552421
- SOD2 (superoxide dismutase 2): EXP from CTD PMID:12907644
- SPHK1 (sphingosine kinase 1): ISO PMID:16319132
- SPP1 (secreted phosphoprotein 1): EXP from CTD PMID:20495387
- STAT3 (signal transducer and activator of transcription 3): EXP from CTD PMID:19028472
- STAT5A (signal transducer and activator of transcription 5A): EXP from CTD PMID:20235097
- STK11 (serine/threonine kinase 11): EXP from CTD PMID:17676035
- STRAP (serine/threonine kinase receptor associated protein): IDA PMID:16778189
- SYCP1 (synaptonemal complex protein 1): EXP from CTD PMID:14991579
- TCF7L2 (transcription factor 7 like 2): EXP from CTD PMID:21892161
- TGFB1 (transforming growth factor beta 1): EXP from CTD PMID:17418594
- TNF (tumor necrosis factor): EXP from CTD PMID:1733439
- TNFRSF10A (TNF receptor superfamily member 10a): EXP from CTD PMID:21472143
- TP53 (tumor protein p53): EXP from CTD PMID:10797276; ISO from CTD PMID:16247444
- TP63 (tumor protein p63): EXP from CTD PMID:20871597
- TPM3 (tropomyosin 3): EXP from CTD PMID:15378696
- TYRP1 (tyrosinase related protein 1): EXP from CTD PMID:21552421
- UGT2B17 (UDP glucuronosyltransferase family 2 member B17): EXP from CTD PMID:17416778
- VEGFA (vascular endothelial growth factor A): EXP from CTD PMID:26432044
- VTI1A (vesicle transport through interaction with t-SNAREs 1A): EXP from CTD PMID:21892161
